Transcription factor: NKX3-1 (NK3 homeobox 1)
Species: Homo sapiens
Database: TFLink, small-scale evidence

Targets (11):
- TMPRSS2 (transmembrane serine protease 2): inferred by curator [TRRUST]; PMID 29087512, 24418414
- KLK3 (kallikrein related peptidase 3): inferred by curator [TRRUST]; PMID 29087512, 17483333
- VEGFA (vascular endothelial growth factor A): chromatin immunoprecipitation assay, inferred by curator [ReMap, TRRUST]; PMID 18974119, 29087512, 29126285
- ACTG2 (actin gamma 2, smooth muscle): inferred by curator [TRRUST]; PMID 29087512, 19797053
- SIX6 (SIX homeobox 6): inferred by curator [TRRUST]; PMID 29087512, 22848398
- CCND1 (cyclin D1): chromatin immunoprecipitation assay, inferred by curator [ReMap, TRRUST]; PMID 29087512, 29126285, 22179513
- ESR1 (estrogen receptor 1): chromatin immunoprecipitation assay, inferred by curator [GTRD, TRRUST]; PMID 29087512, 27924024, 18794125
- FOS (Fos proto-oncogene, AP-1 transcription factor subunit): chromatin immunoprecipitation assay, inferred by curator [ReMap, TRRUST]; PMID 29087512, 29126285, 22179513
- KLKB1 (kallikrein B1): chromatin immunoprecipitation assay, inferred by curator [GTRD, TRRUST]; PMID 29087512, 27924024, 17483333
- IGF1R (insulin like growth factor 1 receptor): chromatin immunoprecipitation assay, inferred by curator [GTRD, ReMap, TRRUST]; PMID 29087512, 29126285, 27924024, 22179513
- AR (androgen receptor): inferred by curator [TRRUST]; PMID 29087512, 23518348, 17303007, 16697957
